# endosome membrane tubulation (GO:0097750)

Organism: Homo sapiens
Source: miEAA, GO Annotations indirect mature

microRNAs (70):
hsa-miR-125a-5p hsa-miR-4736 hsa-miR-218-5p hsa-miR-6743-5p hsa-miR-6513-3p hsa-miR-1199-5p hsa-miR-6830-5p hsa-miR-6807-5p hsa-miR-181c-5p hsa-miR-187-5p hsa-miR-4262 hsa-miR-6504-3p hsa-miR-375-3p hsa-miR-2052 hsa-miR-514b-3p hsa-miR-19b-2-5p hsa-miR-452-5p hsa-miR-3936 hsa-miR-6124 hsa-miR-3658 hsa-miR-203b-3p hsa-miR-324-5p hsa-miR-892c-3p hsa-miR-19b-1-5p hsa-miR-657
hsa-miR-671-5p hsa-miR-1-3p hsa-miR-221-3p hsa-miR-181b-5p hsa-miR-3680-3p hsa-miR-496 hsa-miR-651-3p hsa-miR-4688 hsa-miR-4766-5p hsa-miR-6721-5p hsa-miR-146a-3p hsa-miR-4761-5p hsa-miR-548v hsa-miR-548c-3p hsa-miR-26a-5p hsa-miR-486-3p hsa-miR-181d-5p hsa-miR-1301-3p hsa-miR-6079 hsa-miR-3662 hsa-miR-3169 hsa-miR-6869-5p hsa-miR-4693-3p hsa-miR-514a-3p hsa-miR-6751-3p
hsa-miR-6892-5p hsa-miR-16-5p hsa-miR-6761-5p hsa-miR-19a-5p hsa-miR-30a-5p hsa-miR-640 hsa-miR-4676-3p hsa-miR-6814-5p hsa-miR-3713 hsa-miR-6828-5p hsa-miR-8081 hsa-miR-7158-3p hsa-miR-26b-5p hsa-miR-3149 hsa-miR-4733-5p hsa-miR-222-3p hsa-miR-7856-5p hsa-miR-4694-3p hsa-miR-103a-3p hsa-miR-181a-5p
